# (S)-NITRENDIPINE

Organism: Homo sapiens
Source: Probes & Drugs

Targets (9):
- HIF1A (hypoxia inducible factor 1 subunit alpha): biochemical pActivity 5.5
- LEF: biochemical pActivity 5.6
- KMT2A (lysine methyltransferase 2A): biochemical pActivity 5.2
- MEN1 (menin 1): biochemical pActivity 5.2
- CYP1A2 (cytochrome P450 family 1 subfamily A member 2): biochemical pActivity 4.8
- LMNA (lamin A/C): biochemical pActivity 5.5
- CYP2C9 (cytochrome P450 family 2 subfamily C member 9): biochemical pActivity 6.5
- CYP3A4 (cytochrome P450 family 3 subfamily A member 4): biochemical pActivity 5.0
- CYP2C19 (cytochrome P450 family 2 subfamily C member 19): biochemical pActivity 6.9
